Structure: adult crop circular muscle cell
Species: Drosophila melanogaster
Database: Alliance of Genome Resources curated wild-type expression
Description: Cell that is part of the circular muscle fibers of the adult crop. In the stalk, it consists of wide bands 1.5um thick and 3-7um wide. In the sac, thick muscle fibers extend around the base of each lobe, converging posteriorly, and the distended portions of the wall are covered with a plexus of branched and interlacing fibers 1-3um thick.
Identifier: FBbt:00003532
Parent terms: is a adult circular muscle cell; is a foregut muscle cell; part of crop

Genes expressed here (1):
- hry (hairy): (adult stage, in situ reporter) PMID:33116314
